Organism: Homo sapiens
Source: Harmonizome dataset HMDB Metabolites of Enzymes
Set type: metabolite
Association: protein-metabolite associations by manual literature curation
Measurement: association by literature curation

Genes (34):
- APOA1 (apolipoprotein A1)
- APOA4 (apolipoprotein A4)
- APOA5 (apolipoprotein A5)
- APOB (apolipoprotein B)
- APOC3 (apolipoprotein C3)
- APOE (apolipoprotein E)
- CD36 (CD36 molecule (CD36 blood group))
- CEL (carboxyl ester lipase)
- CES1 (carboxylesterase 1)
- CETP (cholesteryl ester transfer protein)
- CPT1A (carnitine palmitoyltransferase 1A)
- CPT1B (carnitine palmitoyltransferase 1B)
- CPT2 (carnitine palmitoyltransferase 2)
- DGAT1 (diacylglycerol O-acyltransferase 1)
- DGAT2 (diacylglycerol O-acyltransferase 2)
- LIPA (lipase A, lysosomal acid type)
- LIPC (lipase C, hepatic type)
- LIPE (lipase E, hormone sensitive type)
- LIPF (lipase F, gastric type)
- LIPG (lipase G, endothelial type)
- LPL (lipoprotein lipase)
- MGLL (monoglyceride lipase)
- MOGAT1 (monoacylglycerol O-acyltransferase 1)
- MOGAT2 (monoacylglycerol O-acyltransferase 2)
- MOGAT3 (monoacylglycerol O-acyltransferase 3)
- MTTP (microsomal triglyceride transfer protein)
- P4HB (prolyl 4-hydroxylase subunit beta)
- PLB1 (phospholipase B1)
- PNLIP (pancreatic lipase)
- PNLIPRP1 (pancreatic lipase related protein 1)
- PNLIPRP2 (pancreatic lipase related protein 2 (gene/pseudogene))
- PNPLA3 (patatin like domain 3, 1-acylglycerol-3-phosphate O-acyltransferase)
- PNPLA4 (patatin like domain 4, phospholipase and triacylglycerol lipase)
- SLC27A1 (solute carrier family 27 member 1)

Set: TG(15:0/20:3n6/15:0)
Link: http://www.hmdb.ca/metabolites/HMDB43482
